# connexin binding

Organism: Macaca mulatta
Source: Gene Ontology annotations
Aspect: molecular function
Evidence codes: IBA biological aspect of ancestor; IEA electronic annotation; ISS sequence or structural similarity

Binding to a connexin, any of a group of related proteins that assemble to form gap junctions.

Genes annotated directly (4):
- CAV3 (caveolin 3): enables, IEA
- CNST (consortin, connexin sorting protein): enables, IEA; IBA
- CXADR (CXADR Ig-like cell adhesion molecule): enables, ISS
- SRC (SRC proto-oncogene, non-receptor tyrosine kinase): enables, IEA

Identifier: GO:0071253
Parent terms: is a protein binding
